Gene list: Human Oligo L2-6 OPALIN MAP6D1
Species: Homo sapiens
Database: Enrichr library Allen Brain Atlas 10x scRNA 2021
Set type: marker genes of a cell type
Resource: https://portal.brain-map.org/

Up-regulated or higher (102):
ABCA2, ADIPOR2, AMER2, APLP1, ATG4C, BDNF-AS, BRD7, BTBD3, CCP110, CDK19, CLDND1, CLK1, CNTN2, CPB2-AS1, CPOX, CTNNA3, DUSP16, EEIG1, EFCAB11, EMC10, EML1, FANCL, FAU, FOXN2, FSCN1,
GCFC2, HHAT, HHIP, HID1, HNRNPA1, IPO13, IPO5, ITGAV, KIF13A, KIF13B, KLHL4, LAMB1, LAMP2, LMTK1, LOC101927768, LOC101928323, LOC101929595, MBP, METTL14, MTMR10, NPC1, P2RX7, PHLPP1, PI4KB, PIDD1,
PIP4K2A, PLEKHH1, PSEN1, PTMA, PXK, QDPR, RPL10, RPL11, RPL13AP5, RPL21P28, RPL23A, RPL24, RPL26, RPL3, RPL32, RPL36AL, RPL37, RPL37A, RPL38, RPL4, RPL41, RPL7, RPLP1, RPS12, RPS13,
RPS14, RPS23, RPS24, RPS25, RPS27A, RPS4X, RPS6, RPS6KA5, RPS9, RYBP, SLC22A15, SLC25A13, SLC48A1, SLF2, SNX1, SRPRB, STMN4, TAPT1-AS1, TF, TJAP1, TMEM144, TMEM59, USP54, WDFY2, WDR20,
ZDHHC9, ZNF281

Down-regulated or lower (39):
- TUBB2A (tubulin beta 2A class IIa)
- SLC6A1 (solute carrier family 6 member 1)
- RAB3C (RAB3C, member RAS oncogene family)
- GPLD1 (glycosylphosphatidylinositol specific phospholipase D1)
- NEXMIF (neurite extension and migration factor)
- C3orf80 (chromosome 3 open reading frame 80)
- SLC8A3 (solute carrier family 8 member A3)
- OSBPL10 (oxysterol binding protein like 10)
- TRMT9B (tRNA methyltransferase 9B (putative))
- PART1 (prostate androgen-regulated transcript 1)
- NRN1 (neuritin 1)
- ELAVL2 (ELAV like RNA binding protein 2)
- FARP1 (FERM, ARH/RhoGEF and pleckstrin domain protein 1)
- ATP1A3 (ATPase Na+/K+ transporting subunit alpha 3)
- LOC105377567 (uncharacterized LOC105377567)
- SLC17A7 (solute carrier family 17 member 7)
- SLC35F1 (solute carrier family 35 member F1)
- PNMA2 (PNMA family member 2)
- FCHSD2 (FCH and double SH3 domains 2)
- SLC38A1 (solute carrier family 38 member 1)
- SAMD4A (sterile alpha motif domain containing 4A)
- SPOCK2 (SPARC (osteonectin), cwcv and kazal like domains proteoglycan 2)
- RNF180 (ring finger protein 180)
- KCNAB1 (potassium voltage-gated channel subfamily A regulatory beta subunit 1)
- SGCZ (sarcoglycan zeta)
- GPR155 (G protein-coupled receptor 155)
- ZEB1 (zinc finger E-box binding homeobox 1)
- CALY (calcyon neuron specific vesicular protein)
- NHS (NHS actin remodeling regulator)
- BCAT1 (branched chain amino acid transaminase 1)
- SEZ6L2 (seizure related 6 homolog like 2)
- C1orf21 (chromosome 1 open reading frame 21)
- SLC44A5 (solute carrier family 44 member 5)
- LOC105373893 (uncharacterized LOC105373893)
- INPP5F (inositol polyphosphate-5-phosphatase F)
- SV2A (synaptic vesicle glycoprotein 2A)
- ATCAY (ATCAY kinesin light chain interacting caytaxin)
- ARHGAP12 (Rho GTPase activating protein 12)
- RBM4B (RNA binding motif protein 4B)
